fatty acid synthase activity
Candida albicans SC5314, Gene Ontology annotations

Catalysis of the reaction: acetyl-CoA + n malonyl-CoA + 2n NADPH + 2n H+ = long-chain fatty acid + n+1 CoA + n CO2 + 2n NADP+.

Identifier: GO:0004312
Synonyms: fatty-acid synthase activity
Parent terms: is a acyltransferase activity, transferring groups other than amino-acyl groups
Aspect: molecular function
Evidence codes: IBA biological aspect of ancestor; IMP mutant phenotype; ISS sequence or structural similarity

Genes annotated directly (2):
- FAS1 (tetrafunctional fatty acid synthase subunit): enables, IBA
- FAS2 (trifunctional fatty acid synthase subunit): enables, IMP PMID:8828218; ISS PMID:7737507
